Transcription factor: Snai1 (snail family zinc finger 1)
Species: Mus musculus
Database: TransmiR v3, ChIP-seq

Level 1: binding at a predicted promoter (105):
mmu-let-7a-2, mmu-let-7i, mmu-mir-100, mmu-mir-101a, mmu-mir-12180, mmu-mir-12181, mmu-mir-12185, mmu-mir-12187, mmu-mir-12188, mmu-mir-12191, mmu-mir-12192, mmu-mir-12193, mmu-mir-12194, mmu-mir-12197, mmu-mir-12202, mmu-mir-12205, mmu-mir-12206, mmu-mir-1231, mmu-mir-1271, mmu-mir-132, mmu-mir-137, mmu-mir-138-2, mmu-mir-146b, mmu-mir-17, mmu-mir-18a,
mmu-mir-1902, mmu-mir-1903, mmu-mir-1931, mmu-mir-1932, mmu-mir-1934, mmu-mir-1945, mmu-mir-1946b, mmu-mir-1953, mmu-mir-1956, mmu-mir-1962, mmu-mir-1970b, mmu-mir-1970c, mmu-mir-19a, mmu-mir-19b-1, mmu-mir-204, mmu-mir-20a, mmu-mir-212, mmu-mir-219a-1, mmu-mir-21c, mmu-mir-26a-2, mmu-mir-26b, mmu-mir-3083b, mmu-mir-3086, mmu-mir-31, mmu-mir-342,
mmu-mir-3473c, mmu-mir-484, mmu-mir-497b, mmu-mir-505, mmu-mir-5104b, mmu-mir-5119, mmu-mir-5124a, mmu-mir-5129, mmu-mir-5135, mmu-mir-5136, mmu-mir-546, mmu-mir-5615-1, mmu-mir-5620, mmu-mir-5627, mmu-mir-6236, mmu-mir-6347, mmu-mir-6539, mmu-mir-688, mmu-mir-6896, mmu-mir-6926, mmu-mir-6927, mmu-mir-6929, mmu-mir-6930, mmu-mir-6943, mmu-mir-695,
mmu-mir-6958, mmu-mir-6968, mmu-mir-6977, mmu-mir-6987, mmu-mir-7012, mmu-mir-7019, mmu-mir-7022, mmu-mir-7025, mmu-mir-7048, mmu-mir-7054, mmu-mir-7060, mmu-mir-7073, mmu-mir-7085, mmu-mir-7088, mmu-mir-709, mmu-mir-7091, mmu-mir-7115, mmu-mir-7227, mmu-mir-7666, mmu-mir-7671, mmu-mir-7687, mmu-mir-7b, mmu-mir-8091, mmu-mir-8105, mmu-mir-8107,
mmu-mir-8120, mmu-mir-9-2, mmu-mir-9-3, mmu-mir-92a-1, mmu-mir-9718

Level 2: binding at a promoter supported by high-throughput data (373):
mmu-let-7a-1, mmu-let-7d, mmu-let-7e, mmu-let-7f-1, mmu-let-7f-2, mmu-let-7g, mmu-mir-101b, mmu-mir-103-1, mmu-mir-103-2, mmu-mir-107, mmu-mir-1191a, mmu-mir-1191b, mmu-mir-1192, mmu-mir-1198, mmu-mir-1249, mmu-mir-125a, mmu-mir-125b-1, mmu-mir-128-1, mmu-mir-1291, mmu-mir-1306, mmu-mir-130a, mmu-mir-140, mmu-mir-147, mmu-mir-148b, mmu-mir-149,
mmu-mir-151, mmu-mir-153, mmu-mir-155, mmu-mir-15b, mmu-mir-16-2, mmu-mir-181a-1, mmu-mir-181a-2, mmu-mir-181b-1, mmu-mir-181b-2, mmu-mir-181c, mmu-mir-181d, mmu-mir-182, mmu-mir-183, mmu-mir-1839, mmu-mir-1843a, mmu-mir-1843b, mmu-mir-185, mmu-mir-186, mmu-mir-188, mmu-mir-1892, mmu-mir-1893, mmu-mir-1898, mmu-mir-191, mmu-mir-1927, mmu-mir-1929,
mmu-mir-1930, mmu-mir-1933, mmu-mir-1938, mmu-mir-193a, mmu-mir-1942, mmu-mir-1947, mmu-mir-1948, mmu-mir-1949, mmu-mir-1950, mmu-mir-1951, mmu-mir-1955, mmu-mir-1957a, mmu-mir-1958, mmu-mir-1960, mmu-mir-1964, mmu-mir-1966, mmu-mir-1967, mmu-mir-1981, mmu-mir-1982, mmu-mir-1b, mmu-mir-207, mmu-mir-218-1, mmu-mir-219b, mmu-mir-219c, mmu-mir-21a,
mmu-mir-22, mmu-mir-221, mmu-mir-222, mmu-mir-224, mmu-mir-23b, mmu-mir-24-1, mmu-mir-27b, mmu-mir-29a, mmu-mir-29b-1, mmu-mir-29b-2, mmu-mir-29c, mmu-mir-301a, mmu-mir-3057, mmu-mir-3058, mmu-mir-3060, mmu-mir-3061, mmu-mir-3062, mmu-mir-3064, mmu-mir-3066, mmu-mir-3068, mmu-mir-3069, mmu-mir-3076, mmu-mir-3077, mmu-mir-3081, mmu-mir-3082,
mmu-mir-3084-1, mmu-mir-3084-2, mmu-mir-3091, mmu-mir-3092, mmu-mir-3094, mmu-mir-3098, mmu-mir-30a, mmu-mir-30c-1, mmu-mir-30c-2, mmu-mir-30e, mmu-mir-3102, mmu-mir-3103, mmu-mir-3109, mmu-mir-3112, mmu-mir-3113, mmu-mir-320, mmu-mir-322, mmu-mir-324, mmu-mir-33, mmu-mir-339, mmu-mir-340, mmu-mir-345, mmu-mir-3473a, mmu-mir-3473d, mmu-mir-3473e,
mmu-mir-3473g, mmu-mir-3474, mmu-mir-350, mmu-mir-351, mmu-mir-3535, mmu-mir-3569, mmu-mir-3572, mmu-mir-3618, mmu-mir-362, mmu-mir-3620, mmu-mir-378a, mmu-mir-423, mmu-mir-425, mmu-mir-450a-1, mmu-mir-450a-2, mmu-mir-450b, mmu-mir-452, mmu-mir-491, mmu-mir-500, mmu-mir-501, mmu-mir-503, mmu-mir-5046, mmu-mir-5100, mmu-mir-5101, mmu-mir-5106,
mmu-mir-5113, mmu-mir-5114, mmu-mir-5116, mmu-mir-5121, mmu-mir-5122, mmu-mir-5123, mmu-mir-5125, mmu-mir-5131, mmu-mir-5133, mmu-mir-5134, mmu-mir-532, mmu-mir-542, mmu-mir-5618, mmu-mir-5619, mmu-mir-5621, mmu-mir-5622, mmu-mir-5623, mmu-mir-5624, mmu-mir-5625, mmu-mir-5710, mmu-mir-574, mmu-mir-6345, mmu-mir-6371, mmu-mir-6374, mmu-mir-6387,
mmu-mir-6399, mmu-mir-6400, mmu-mir-6403, mmu-mir-6407, mmu-mir-6418, mmu-mir-6516, mmu-mir-6541, mmu-mir-664, mmu-mir-671, mmu-mir-6769b, mmu-mir-677, mmu-mir-678, mmu-mir-686, mmu-mir-6897, mmu-mir-6898, mmu-mir-6899, mmu-mir-6900, mmu-mir-6901, mmu-mir-6902, mmu-mir-6904, mmu-mir-6905, mmu-mir-6907, mmu-mir-6908, mmu-mir-6909, mmu-mir-6910,
mmu-mir-6911, mmu-mir-6912, mmu-mir-6913, mmu-mir-6916, mmu-mir-6918, mmu-mir-692-1, mmu-mir-692-2, mmu-mir-692-3, mmu-mir-6921, mmu-mir-6922, mmu-mir-6925, mmu-mir-6928, mmu-mir-693, mmu-mir-6931, mmu-mir-6935, mmu-mir-6936, mmu-mir-6937, mmu-mir-6938, mmu-mir-694, mmu-mir-6942, mmu-mir-6944, mmu-mir-6945, mmu-mir-6947, mmu-mir-6948, mmu-mir-6951,
mmu-mir-6952, mmu-mir-6953, mmu-mir-6954, mmu-mir-6956, mmu-mir-6959, mmu-mir-6960, mmu-mir-6962, mmu-mir-6963, mmu-mir-6964, mmu-mir-6965, mmu-mir-6966, mmu-mir-6967-1, mmu-mir-6967-2, mmu-mir-697, mmu-mir-6975, mmu-mir-6979, mmu-mir-698, mmu-mir-6984, mmu-mir-6985, mmu-mir-6986, mmu-mir-6988, mmu-mir-6992, mmu-mir-6993, mmu-mir-6994, mmu-mir-6995,
mmu-mir-6996, mmu-mir-6997, mmu-mir-6998, mmu-mir-7001, mmu-mir-7002, mmu-mir-7003, mmu-mir-7006, mmu-mir-7008, mmu-mir-7009, mmu-mir-7014, mmu-mir-7015, mmu-mir-7016, mmu-mir-7017, mmu-mir-7018, mmu-mir-702, mmu-mir-7020, mmu-mir-7021, mmu-mir-7024, mmu-mir-7026, mmu-mir-7027, mmu-mir-7028, mmu-mir-7030, mmu-mir-7031, mmu-mir-7032, mmu-mir-7034,
mmu-mir-7035, mmu-mir-7036a, mmu-mir-7036b, mmu-mir-7037, mmu-mir-7038, mmu-mir-7039, mmu-mir-704, mmu-mir-7041, mmu-mir-7042, mmu-mir-7045, mmu-mir-7046, mmu-mir-7049, mmu-mir-705, mmu-mir-7050, mmu-mir-7051, mmu-mir-7052, mmu-mir-7053, mmu-mir-7057, mmu-mir-706, mmu-mir-7061, mmu-mir-7063, mmu-mir-7064, mmu-mir-7065, mmu-mir-7067, mmu-mir-7068,
mmu-mir-7069, mmu-mir-7071, mmu-mir-7074, mmu-mir-7075, mmu-mir-7077, mmu-mir-7078, mmu-mir-7079, mmu-mir-7081, mmu-mir-7082, mmu-mir-7083, mmu-mir-7084, mmu-mir-7089, mmu-mir-7090, mmu-mir-7092, mmu-mir-711, mmu-mir-7116, mmu-mir-7118, mmu-mir-7119, mmu-mir-719, mmu-mir-7213, mmu-mir-7219, mmu-mir-7225, mmu-mir-7231, mmu-mir-7238, mmu-mir-7578,
mmu-mir-761, mmu-mir-763, mmu-mir-7646, mmu-mir-7647, mmu-mir-7648, mmu-mir-7650, mmu-mir-7652, mmu-mir-7653, mmu-mir-7654, mmu-mir-7655, mmu-mir-7657, mmu-mir-7659, mmu-mir-7661, mmu-mir-7662, mmu-mir-7663, mmu-mir-7664, mmu-mir-7665, mmu-mir-7667, mmu-mir-7668, mmu-mir-7669, mmu-mir-7670, mmu-mir-7672, mmu-mir-7673, mmu-mir-7674, mmu-mir-7675,
mmu-mir-7677, mmu-mir-7679, mmu-mir-7682, mmu-mir-7a-1, mmu-mir-8092, mmu-mir-8093, mmu-mir-8094, mmu-mir-8097, mmu-mir-8098, mmu-mir-8100, mmu-mir-8101, mmu-mir-8103, mmu-mir-8106, mmu-mir-8112, mmu-mir-8114, mmu-mir-8118, mmu-mir-872, mmu-mir-877, mmu-mir-879, mmu-mir-96, mmu-mir-9769, mmu-mir-98, mmu-mir-99b
